# BL2793 (TRIM24)

Organism: Homo sapiens
Source: Harmonizome dataset NURSA Protein Complexes
Set type: protein complex
Association: protein-protein complex associations by identification of protein in complex recovered using IP-MS
Measurement: protein complex by immuno-precipitation followed by mass spectrometry

Genes (280):
ALYREF, KIFBP, FMNL1, ENOX2, DDX17, TRIP12, FGFR1OP2, RPS8, FTHL17, PASK, GATAD2A, DDX41, NACC1, TUBB, CNOT1, POLR2E, IQGAP1, FUBP1, RAD50, DMAP1, UBTF, DIDO1, PRPF40A, UBA52, POLDIP3,
BLTP3A, TUBA3E, MAD1L1, RFC4, DEK, CDC42BPA, FBRSL1, DIAPH1, DDX19A, FTH1, DDX52, CHD4, PTBP1, NCOR2, SMARCA5, U2SURP, DCD, FLYWCH2, PCBP2, RPL10, GTF3C1, GPATCH3, LMOD1, SMC3, TOP1,
HSPA5, TCOF1, VWDE, TACC3, CCT3, SMARCC2, BHLHE40, CHTF18, DDX46, RNASEH2A, ABCF1, KDM1A, VIM, SNRPD3, CUL4A, MROH8, RUFY4, ALG9, TUBA1C, RBM25, PHF8, RBM10, FHOD1, NR2C2, C4B,
HSPA8, API5, WIZ, BLM, PARP1, TARDBP, CCT7, LRRC40, XPO1, EEF1A2, PBRM1, EFTUD2, GRB10, TUBB4B, RPL11, RUVBL2, DDB1, HSPA6, MATR3, RBM12, HLTF, CCT5, TRIM24, SART1, POLR1F,
SYMPK, CHD5, RBM28, KHDC4, HTATIP2, HDLBP, NELFCD, RPLP0, HELLS, RAB11A, PRPF6, RIF1, HNRNPU, RFC5, EXO1, POLR1A, YEATS2, KTN1, TBL1XR1, EPB41L2, HNRNPR, SEPTIN9, RPS6KB2, EPRS1, TFAP4,
PUF60, POLR1C, EXOC4, RPL8, CTNND1, SIRPB2, NOLC1, EIF4A2, CDKN2AIP, UBE2K, MKI67, TOPBP1, HSPA2, KIF2C, CARS2, WAPL, PPP1CB, HNRNPK, CASP1, MSH2, CKAP5, GOLGA4, EHBP1L1, SRRM2, POLR1B,
DMD, TUBB6, PFKP, KLHDC7A, PKN2, DLX4, NBN, POLR1E, MED30, MDC1, GTF2IRD1, RPA1, LMNA, WASHC5, PCBP3, SAMD1, EXOSC2, GTF3C3, SP4, TRIP13, CCT4, PIH1D2, POLR3B, ARHGEF2, HSPE1,
CAND1, FHL3, SKOR1, GATAD2B, SF3A1, RPRD2, CCAR2, SNRNP200, DSP, TMPO, GTF3C5, NELFA, PPP1CA, TUBB2A, DDX5, SFPQ, DNAH2, CHD8, IGFBP3, KPNB1, RUVBL1, SHMT2, RFX7, TPX2, ANXA2,
MSH6, RANGAP1, TONSL, BBX, DNM3, CBX8, EIF2S1, ATXN10, HDAC2, DDX21, RIN1, CHERP, HSP90AA1, DNM2, NUMA1, MAGED2, NDRG1, MLH1, GPS1, GCN1, DIAPH3, EEF1A1, COPB1, ARFGAP3, RFC3,
TOP1MT, RBM39, CNOT12, HSPA1L, RAVER1, HSP90AB1, KIF11, WRNIP1, PUM1, KIF14, SF3B2, DDX3Y, TRIM33, AHSA1, EXOSC4, CLASP2, ELF1, DAB2, CD2BP2, RFC2, RFC1, CPD, ANLN, CLASP1, CCT2,
PCMTD1, INTS1, GTF2I, ELOA, TOP2B, TPR, TOP2A, NOP56, EXOSC10, EIF4A3, KIFC1, HSPA1B, TUBB7P, XRCC6, KIF22, RACGAP1, MAP2K7, SMC2, MTA2, DDX39A, CCT8, NPM1, PCBP1, HNRNPM, MGAM,
NMNAT1, UBXN7, ESRP2, NELFB, SHMT1
